Transcription factor: ZNF610 (zinc finger protein 610)
Species: Homo sapiens
Database: ChEA3 tissue library, other lower GI
Content: genes co-expressed with the factor in samples of this tissue

Co-expressed genes (300):
SYN3, GS1-124K5.2, PDCD6IPP1, RP11-111H13.1, PCNPP1, SPMIP2, RP11-762H8.2, RP11-1099M24.7, PPM1K, ZNF624, ARL6, CEP290, CDC42P5, GABRR1, ZNF529, FANCM, AC008565.1, TAFA2, MARK2P9, RP11-386I23.1, PHOSPHO2, PRKAG3, GPR137C, FEN1P1, YBX1P7,
RP11-536P16.5, RP11-1H8.4, AC110615.1, RCC2P3, ALG1L5P, RP1-191J18.65, BTBD10P1, CTAG1B, KRT82, AC116050.1, SMC5, NLRP4, RP11-104H15.12, GLMN, ABCB10P3, CTAG1A, VN2R19P, METTL4, TMOD4, ZNF197, KLLN, KRTAP5-10, SEC22A, PCMTD1P1, TRMT13,
AF013593.1, AC108479.2, ZNF260, RBM20, SPRTN, PAPOLG, AC004938.5, RPL7P17, ZNF667, ZNF155, MED17, RP11-327P2.7, CTD-2550O8.5, TCERG1, RP11-193H5.2, ATP6AP1L, RPSAP45, GPRC5D, RP11-480N24.4, NPHP3, WDR44, CNEP1R1, OR6K1P, U2SURP, KRABD5,
RP4-635E18.9, ZNF860, ZNF429, GNL3LP1, FAM169BP, ZFP69, DCAF10, TSNAX, ASB11, ZNF799, UTP15, RAB2B, APPBP2, TAF2, PSMD4P1, TLCD5, SPATA6L, ZNF229, ZNF493, IFT80, ZNF418, CEP135, RP11-64D22.1, RNMT, ZCCHC4,
PEX3, ZNF772, GPLD1, CCT6B, KICS2, WHAMMP2, AC024592.12, GEN1, UACA, HTR3C, HOOK3, DGKE, ZFP37, TSACC, CNTLN, ZNF561, GPS2P1, CLHC1, ZNF577, KLF8, OTUD4, ZNF595, ADAT2, SPATA17, ZFP30,
MTX3, ZKSCAN1, THOC1, HSD17B7, RP11-382A20.3, GPR135, ZNF230, ZNF662, GPR180, ACTR6, SUPT20H, MYBL1, WDR35, ZNF682, ZNF141, ZNF100, MRPL42, EFCAB7, CEP85L, PPAT, HECW2, ICE2, NAA15, CFAP44, TYW5,
ZNF540, NUTM1, BTBD8, SPP2, ZNF546, RP11-722G7.1, CNKSR2, AC026348.1, TEX14BP, LRGUK, GTF2A1, NR2C1, ZNHIT6, RP11-529H22.1, MDM2, FRRS1, DNM1L, GPR85, JMY, ZNF253, ZNF559-ZNF177, ZNF680, SREK1, TRIM33, ZNF37A,
MIS18BP1, RPL34P18, CDC27, MICU2, RBAK, NEMF, FBXL17, ZNF107, EFCAB6, GCFC2, ZMAT1, SPEF2, CUL5, PSMD12, RP11-210N13.1, AC007000.10, RUFY2, SPATA7, ZNF431, BCLAF1, DYNLT2, RP11-526D8.11, DIMT1, G2E3, PNISR,
ZNF709, KRR1, CEP83, PLAAT5, AACSP1, LZTFL1, ZNF510, PHF6, ZNF37BP, ZNF639, PCGF6, RP11-290L7.3, RP3-382I10.7, B3GALNT1, ZGRF1, XIAP, C4orf46, KLHL7, PTER, PPIL3, UGGT2, AC008914.1, DCAF17, HTR3B, INSL4,
AC012513.4, ZNF419, TAS2R20, DUSP11, RNGTT, AIRE, SCAF11, CARF, TUBE1, MTERF3, TMEM232, ERI1, PTCD2, SHLD3, AEBP2, ENAM, PRIM1, DHX36, BNIP3P17, ZFP2, ZNF626, SNRNP48, SENP6, RP11-832N8.1, DBT,
GPRASP3, CDNF, MAP4K5, DTWD1, UTP18, GRIP1, MICU3, DELEC1, NAA35, MARCKSL1P2, SFPQ, NUP42, ZNF239, MAP9, RP11-405L18.4, MYNN, POLI, PHIP, ZNF10, ALG10B, ZNF681, CTD-2623N2.3, PCNX4, RP13-210D15.8, CHORDC1,
THOC2, PATL2, ORC2, TMEM243, PDE6C, DPY19L1P1, CAPRIN2, VMA21, OXR1, VIRMA, PSIP1, ETAA1, FZD3, FAM169A, CATSPERE, ZNF354C, C18orf54, RBM44, ZNF726, RBBP4, ZNF257, B3GLCT, RP11-678L1.1, N4BP2L2, MIER1
